Organism: Homo sapiens
Source: ChEA3 tissue library, cervix
Content: genes co-expressed with the factor in samples of this tissue

Co-expressed genes (300):
RP11-59H1.1 PRKCE SPATA32 FABP2 GNAT1 VHLL TEX101 HLA-V TP53TG5 RP11-559N14.6 RP11-434I12.5 ONECUT1 MROH2A SSX7 RP11-313H3.1 CABLES2 CAND2 KRABD2 AP000648.6 GSTO2 RP13-672B3.5 RP11-270F18.2 PROZ PKLR METRNL
DENND2B ACE3P AC079753.4 TTC21A RP11-681L4.1 MCCD1 AMPD1 MGAT4C RP4-597N16.1 MPL TEX13C RP11-681L4.2 RBPJL EFCAB8 RPL39P5 AC092066.6 OR10B1P RP11-712L6.8 CACNG5 MAP2K3 ODF4 AKR1B1P6 XXBAC-BPG16N22.5 RP11-179H18.8 ACTBP14
CTB-10G5.1 COX6CP11 COL23A1 MRPL32P1 RP11-849F2.7 RP11-739N20.3 ABCG8 AC020550.7 OR11M1P RP11-40B20.1 FAM181B SNAPC5 FOXL1 AC073551.1 RP11-1167A19.6 CAPN12 CDC27P1 DRC9 PPIAP25 DUSP4 CPN2 RP11-158M2.6 NPM1P46 QRFP RPL7P35
RBM47 RP11-713C19.1 CYTH1 OR7E23P CELA2A CRB2 KRT8P29 DLEC1P1 LDLRAD4 KLF10 COLEC11 MECOM TMBIM7P SLC25A39P2 MATN4 SOWAHD ST6GALNAC2 IFNA7 RPL15P4 RP11-184C23.4 RP11-147B8.4 KIF17 RP11-534P19.1 MAMSTR THRAP3P1
RPSAP71 ITGB1BP2 OPALIN TNP2 SLC25A20P1 SLC25A2 AC083855.5 CTC-311G1.1 CFAP141 MCF2L CMIP MED28P1 PGBD5 GNG7 RAD23BP2 FOXC2 PATL2 ATP2B2 CELA2B NUAK2 RPS29P6 TMEM190 EFL1P2 COX4I1P1 KARS1P2
ITIH2 ESRRG RP11-618M23.1 AP001425.14 RBBP8NL B3GAT3P1 PPIAP17 PRR13P4 ADAMTSL4 PI4K2A AC005477.1 RP5-930J4.5 PRM2 GP1BA AC064836.3 OR11H4 AC064853.3 SCN3B RP11-472E5.3 ANKRD20A19P AC073072.6 RP11-548K12.1 CHMP1B CDC42EP2 CTD-2267D19.7
WDR95P RP11-385D13.1 METTL25B KLK4 BNIPL BEST4 THEMIS3P CTD-2182N23.1 VWA3A RP11-255B23.1 EIF4E AL590762.6 SLC23A1 RP11-294J22.5 FCAMR DBX1 NDUFB8P2 RP11-561G1.3 ITPRIP CSNK1E OTP CHRNA1 FCF1P6 KLB RPS15AP7
CFAP74 RP11-294L11.1 FFAR1 FNDC7 RP11-666A8.11 RP11-486O13.5 AC019206.1 ITIH3 CTD-2552B11.3 CTC-311G1.2 RAB3C RPS27P1 CTD-2515H24.1 RP11-339F13.2 RP11-457P14.6 RP11-60C6.8 CMKLR2 HMGB3P5 SLC6A13 RPSAP69 RP11-215P8.1 ZBP1 GRAP RP11-63P12.2 PNLDC1
RP11-134G8.2 INF2 CNTN2 SBK1 GNAI2P2 RPS6KL1 DNAH17 RP11-391L3.5 KCNJ18 GNAL DIPK1A SYS1 DNM1P38 ERVW-2 AMOTL2 ANKLE1 AC002056.3 RP11-430C7.2 ETS2 PSD AC133644.3 CYP2C58P EPHX3 SCGN LEKR1
CYP51A1P2 PCID2 IFNWP9 TTC34 SLC8A3 ZC2HC1B GS1-124K5.9 ZNF33CP SNRPGP8 RP1-182O16.2 RP11-113D19.9 ALG1L13P FAM86B3P GALNTL5 CTD-2299I21.1 RP11-718M20.5 ATP6V1E1P1 NR5A1 BICD1P1 RAB11FIP4 RP11-546B8.1 TNN RP11-685B14.3 MLLT11 OLFM1
MC5R PHOX2B TMEM247 TMPRSS7 RP11-767C4.1 AC068491.3 MTRNR2L11 CH507-254M2.4 PHF19 RPS23P5 CDHR5 NOS2P1 RAPSN TUBD1 KRT19P4 KLHL25 RP11-529F4.1 EPGN RP11-60E8.3 LIF KLHL35 RP11-407N17.2 RP11-462D18.2 UBTFL1 COX6CP15
RPL3L MKI67P1 RP11-402L5.2 CA14 TTLL9 DRD3 CH507-145C22.2 TGM6 OR7E41P CSRNP1 TTC24 RP11-384A12.1 FBXW10 DNAH6 CTB-49A3.1 GPX3 FHL2 CENATAC AL590762.7 CTA-313A17.5 NDUFA3P3 SH2D2A GHSR RP11-408I18.9 PIEZO1P2

Transcription factor: TRPS1 (transcriptional repressor GATA binding 1)
